Gene set: Primary somatosensory area, mouth, layer 6a
Species: Mus musculus (genes given as human orthologs)
Database: Harmonizome dataset Allen Brain Atlas Adult Mouse Brain Tissue Gene Expression Profiles
Set type: tissue
Association: gene-tissue associations by differential expression of gene across tissues
Measurement: gene expression by in situ hybridization

High expression (436):
SLC30A7, CLEC7A, ZNF226, PIP4K2A, NEXN, SLC24A2, NDFIP2, BRSK2, PRKAG1, CACNB4, VMP1, OR56A3, INTS7, GBP5, ATP2B2, ST6GALNAC6, PCNX2, RNF224, GASK1B, AMDHD1, ZNF382, COMMD2, TMEM14A, ABCD2, DPPA5,
HS3ST2, SLC16A3, TNFRSF8, SPIRE1, SMAP1, OTOS, SPPL2C, GABRG2, FLRT1, AOPEP, VPS8, TTC7A, CLCN3, RNF8, PPM1L, UTP25, CD3D, ZNHIT2, ALAS2, AGK, DOCK3, ACOT1, DUSP3, NCBP2, MYL4,
DTWD1, LY6E, ADAD1, TRMT61A, KLK9, NANOS2, MOB3C, PSMC3, SNAP25, MRPL38, CHST9, TTC9B, EID2, MLLT3, FBXO48, YPEL3, METTL13, TSPAN5, YEATS4, DHX16, GBP3, MAST3, SDK1, CXXC5, STRBP,
LIMCH1, LRRC57, TRIM26, PRADC1, NETO2, SRMS, CEP20, QTMAN, PRICKLE1, IL17RA, BNIP3, GAS2L3, IRF5, CHMP1A, COQ9, GIT1, LASP1, ZRANB3, NNMT, RTN4, ESPNL, SEL1L, CDK6, PIP4K2C, SLC39A8,
SLC10A2, G2E3, TRPM6, CYRIB, GPCPD1, GPATCH1, ZNF416, GRIPAP1, EMC4, COMMD4, BRIP1, THY1, KCNMB3, NPEPL1, PAK5, KCNH7, MISP, LIN7B, CASZ1, PIP5K1C, PPP1R35, SATB2, RNF24, LMBRD2, GFRA2,
ADA, TWIST1, PYGL, ZNF317, FBXL3, LAMB3, TRIM35, PGBD1, TNFSF15, SGTB, CDK8, RAP1GDS1, PPFIA3, NCF2, TMEM42, FAM110D, FYRD1, TMEM196, LPCAT4, RLN3, IPO7, DCBLD2, GTF2H3, NPAT, GMNC,
DLGAP1, MTFR1L, LDLRAD4, MIA2, MLF2, RCCD1, ADD1, TYROBP, RTN1, SNRPB2, SYT12, SSMEM1, CHIT1, PIR, KLF14, KCNT2, CCL21, CIT, WASHC5, SORCS1, MNX1, ACTR1B, TRIM27, ADAM18, CEP250,
PCLO, DDX20, IRGQ, PRKAR1B, CLTC, ARL8B, IFI16, QTGAL, NDUFAF4, ME3, MRPL48, DPY19L1, RNF166, CCNG1, TYSND1, TMEM95, LKAAEAR1, EPHB6, SCN1B, POF1B, AP4S1, NOTCH1, ITGB3, VCPIP1, MIB1,
FAM3C, TRIM14, EPOP, ATG16L1, KLF10, SCYL3, WNT10A, GJB4, RPS19BP1, ACAP3, ZNF335, MSRB1, ITPA, RUFY4, MED22, CFAP91, LNX1, GDF1, SRR, GAL3ST4, FGFR1OP2, AFAP1L1, SLC2A6, TBC1D20, MMP17,
NRAP, LRRN4, TNPO2, ARC, MMADHC, OR10P1, TTLL11, DGKE, PPME1, CASK, IQGAP2, PCSK9, CLSTN2, POP5, ENTPD5, CELA2A, E2F8, ARHGAP25, VSTM2B, IL11RA, VPS54, TMEM88, PYCR2, PTPN7, NUDT3,
ELL2, EFHD2, OR1S1, NALCN, SULF2, TRIM37, SYP, PRSS16, PEX16, CCR9, MELK, ZMAT5, CYP1A2, NPTX1, CLCA4, CADPS2, PRKCB, UNC13D, FER, POLR2G, FAT3, C9orf50, C2orf69, WDR4, KCNJ3,
GRPR, BATF2, RMND5B, CDK1, MAP2K4, RAB7A, KCNK2, RPAP3, MEX3A, ADCK1, MSANTD1, HDAC4, MAN1C1, IFT140, GNPTAB, KCTD11, AMIGO1, GCM2, APBA3, RAB12, HR, SLITRK5, IER5, MERTK, DPP8,
DGKZ, ACTG2, ACTN4, UBE2E1, ANKRD17, LYZL1, MYO18A, PRPH2, PDE8B, FBXO33, MYRIP, PEX7, DKC1, MED10, FBRSL1, JDP2, BZW1, RETREG3, STAP1, TMEM178A, PCDHB4, ARFGAP3, RIPK1, ST14, GNL1,
DKK2, PPP1R21, GKN1, CDH10, HCFC2, ANKRD33B, SRA1, PIH1D1, RBSN, TM9SF3, BET1L, SLC2A13, LOC100505767, ANKLE2, KCNQ5, SLC14A2, PDCD10, KCNJ6, CSTA, RAPGEF1, CD3E, NLRP4, FAM228A, GNG12, SOX30,
KIAA1549L, POLL, XTBD1, SNF8, PXK, RYR2, ATOH8, SERINC2, PPP3CA, BOLA1, RTF2, WBP11, FAM131B, TMPRSS11E, CHRND, PPP2R2C, B3GALT1, RHOBTB2, CLSPN, PPP2R1B, INIP, RMND1, NYAP2, SLC30A4, BUD13,
OPN1SW, OTOR, KPNA2, MTPN, NAGK, C12orf56, C1orf56, PSMB10, CADM4, RUNX3, TFEC, TAMM41, VPS72, SYT8, KIAA0319, HOXB2, SLC22A23, PDPK1, SLC36A1, TTC8, PABPN1L, ZIC4, PDZK1IP1, HAO2, CACTIN,
SPIB, NEK7, DEPDC1B, MANEA, PLCL2, CPA3, RAD52, DKKL1, CCDC81, KRT80, HPS6, LDLRAD3, FAM47A, ZNF641, PRXL2C, HAGH, IFIT2, POLR2K, LMTK2, CWH43, LRRIQ1, CIMAP1A, MYO9B, SLC25A13, OXSM,
CHAC1, DUSP29, EPB42, IGFBP4, ZFAND4, NECAB3, ZNF668, LGI1, GCC1, SLC25A44, SKIC2

Low expression (539):
VEGFD SNX4 CYP3A7 CD69 CES5A CD200R1 OR11A1 LEO1 RPUSD4 SELENOV AQP4 TEX11 MKRN1 KRT81 D2HGDH DPYD SPARC SLC22A12 MSX1 FREY1 CLU CBLIF JUNB MLC1 ALPG
MOGAT1 HORMAD1 GJA1 MAP3K20 FHL1 TAFA4 PLXNB2 TIMP3 NOTCH2 SPRR3 VAV1 PAFAH1B3 TST UNG GLRX2 TFPI BLOC1S4 FSCN3 BTG1 PELO ATP1A2 CCDC106 LILRB4 CAMK2D SH3TC1
KLK3 SLC13A3 POLK ITGB5 SPINK8 ARL10 ANXA2 FAM216B SLC5A2 CUL4B VPREB3 KCND3 SLC39A12 FAM89B CEP41 IFI35 DPPA4 ATP11A VPS35L NCF4 AMIGO2 ALDH9A1 MMP15 PLA2G7 MAPKAP1
IL27RA ZBTB7B ZNF598 MAPK3 JARID2 SDC4 GLIPR2 DPAGT1 IFT172 IL4 PLEK2 SLC9A3 CRLF2 CDC7 RTL4 SLC2A4 PLA2G12A USP50 ZBTB41 GHR HIPK4 FOS CYP2E1 NR4A2 EXOC6
STAT3 SMAD6 HEATR6 CDH3 TAPBP DECR1 GFAP SFT2D2 HLA-DQA1 TTR CYB561D2 RIMKLB N4BP2 BEX3 UBQLNL LYZ CD74 NR2E3 SPEM2 C2 DNLZ ZNF627 ACTL7B OR7C2 SLC25A24
ZNF263 AHCYL2 LMX1B RFX3 ABCC6 LHX4 ZSCAN10 HIGD1A GZMK CTRC PLA2G1B CDKN1A ADCY7 ATP1B2 GPR37L1 MGMT SHD GABRP IL17RC MYOM3 ATP11C JUN WWTR1 CCL1 SBK3
TESPA1 KCTD4 SMPD2 NAB2 SYTL3 NDNF PBXIP1 G3BP1 SLC17A2 NFIL3 VIM SPINT2 GSTA3 DAAM2 MT-ND3 TMEM176A PCDHB1 JUND SFPQ SLAMF9 ZBTB20 SULT1C3 FABP12 GABARAP TMEM184B
CGNL1 CLEC14A AAR2 SLC1A7 HDC GJB5 RBPMS2 IZUMO3 DENND6A ANKRD6 SCARA5 RGS3 IQCF5 PNMA8B TMEM106C TSC22D1 PPP2R2B SLC2A1 SLC35B2 PLCD1 MASP2 GSX2 TGFB3 MFSD2A TBC1D25
PHGDH MKI67 TMPRSS12 EXOSC1 ACTN2 STYXL1 PRSS42P KCNN3 CCT6B LCN9 CACNB2 NDRG2 TMEM252 MED9 SERPINE2 APOOL RXRB VAT1L ACTR5 SGMS1 MAP3K4 CMTM8 TRIM56 MFNG GNAT1
PRRX2 PSMB11 GUCY2F RNASE4 AGTRAP CHRNA9 GMPS CLN6 CABP4 CRYGD CCNE2 WDR31 NFKBID MICU2 OCSTAMP PTGES3L APPL2 ISL1 ABCA12 WDR6 ZC3H12C BBS2 SLC6A11 STAT1 RPTN
EPAS1 TRIM24 CYP1B1 CLDN12 CREB3L1 FN1 RASA1 NNAT TBX22 PPIH UBALD1 ODAD4 CRYBG1 PDE1C OSR1 BET1 SLC29A4 TRAFD1 INSL5 IMMP2L NDN CGRRF1 ADISSP CALB2 TEX55
C2orf42 CFAP107 COL9A1 COL4A6 CCDC89 EPYC RIPOR3 GPN3 NEK5 TRIP4 SLC5A3 FBXO36 DDX17 ASB6 SPR PLXDC2 PDE6C TMCO5A CBR1 AWAT2 TSPAN8 DNAJC5G RNASET2 PEA15 SSBP1
KCTD15 GLP1R IL22RA1 GLUL MAB21L2 CHTF18 LOC730159 TMEM14C FBXL4 HBEGF AGO2 ZNF778 PADI4 SERPING1 MDK UNC13C TULP4 FZD8 DPYSL3 DLX2 COLEC10 ARRDC1 HOXB6 GUCD1 ANO6
RBM34 STYXL2 TRPM3 IKZF2 PRUNE2 ECI1 EDN3 WFS1 EZR PHF2 CLPTM1L RCL1 C1QL2 FADS2 SLC24A4 OR9A2 ATP6V1C1 ODF2L APP HAP1 ZNG1A BYSL CCKAR ZNF566 GADD45G
ZNF559-ZNF177 TAS2R40 USP9X KDM4D ANKK1 ZFP69 CACNG5 C19orf38 FGB EML3 PIGT GPX7 HPCAL1 SEBOX F10 PADI2 NOTCH3 PPP4C TNIP3 MRC1 UFC1 SCARB1 DACH2 ABAT APOBEC3B
HSPE1 FCGR2A FGFR3 TTC4 MAGEB1 LRRC3C RPS15A UBL4B TNFRSF13C KRT31 MRGPRE ICAM2 S100A6 HTR2C MSS51 PHKB BARHL2 SLC9B1 CARMIL3 KLF2 ARL14 ZMPSTE24 APOE MMP2 DKK4
RFX4 TFCP2 DMTF1 CDKN2C RSU1 VWCE CDKL4 PRMT2 NHSL1 DTX1 ODF4 BCAN KCNK13 CD81 ANKRD10 PCBP3 CSRP2 CD248 S100A16 TUBE1 CHD7 CCDC47 MTARC1 HSPB8 ARHGAP36
EPHX1 BIRC5 CASTOR1 TINAGL1 ZNF521 NAGA KMT2A CHPT1 TAF13 PAPPA IL13RA1 RRP1B UCP2 KRT84 DSCC1 ARHGEF26 AXIN1 P3H4 BAIAP3 SLC2A5 SLC7A11 RPN2 LHFPL3 AGXT2 OR1M1
ALDH1A1 ASB10 IGSF3 SLC25A30 SLC44A4 ECE2 DOCK6 FAP HYCC2 FGFR1 ADHFE1 CCRL2 GPR22 SLC22A24 KIF2C RWDD2B RFX1 GLI3 PTPN13 LGALS3BP PDCD1LG2 ERP27 CASS4 RTTN SHISAL1
FSIP1 ZNF24 REG3G IGF2 PRR18 ERI2 RBM6 FADS1 CLIC6 SPDYA PRDX1 IDUA UCK1 SFRP2 MED18 ZNF780A STARD4 NBR1 RHPN1 METTL14 ODF2 TMX1 PLD2 ZHX1 ZCCHC12
CCL11 GRAP2 SH3BGRL CLRN3 C1orf198 IL17RB ST6GALNAC3 BPIFA1 CD63 FRG1 P2RX6 STPG4 BLOC1S6 ATG9B PHOX2A UBE2G2 PIK3AP1 PKP2 HSD17B13 ATE1 PDE6D CST3 RAB39A TRAF5 SIRAL2
BRD8 TSPO DNAI7 HDGF FBLIM1 TMED4 FAM184A ELOF1 NFE2L2 FCHSD2 ECEL1 AFF4 PDLIM2 IRAK1
